Organism: Homo sapiens
Source: TFLink, small- and large-scale evidence

Targets (2925):
AAAS, AADAT, AAGAB, AAMDC, AAMP, AARS2, ABCA3, ABCA4, ABCA5, ABCA7, ABCB9, ABCC10, ABCC12, ABCC3, ABHD12, ABHD14A, ABHD14A-ACY1, ABHD14B, ABHD18, ABHD2, ABLIM3, ABR, ABRACL, ABTB2, ACAA1,
ACAP2, ACBD4, ACBD6, ACKR2, ACOX2, ACSM1, ACSS2, ACTB, ACTG1, ACTMAP, ACTN2, ACTN4, ACTR6, ADAM11, ADAM15, ADAM22, ADAM9, ADAMTS17, ADAMTS7, ADAMTSL2, ADAT2, ADAT3, ADGRE2, ADGRE5, ADGRF3,
ADGRV1, ADHFE1, ADK, ADNP, ADO, ADPRHL1, ADPRS, ADRA2A, ADRA2C, ADRM1, ADSS2, AFMID, AGAP2, AGAP3, AGO2, AGO4, AGPAT4, AHCYL1, AHCYL2, AHSA1, AHSA2P, AIDA, AIFM1, AIMP1, AIPL1,
AJUBA, AKAP19, AKAP7, AKR1D1, ALAD, ALDH18A1, ALDH1A3, ALDOA, ALG1, ALG10, ALG10B, ALG2, ALG6, ALKBH2, ALKBH5, ALPL, ALS2, AMBRA1, AMPD3, ANAPC16, ANAPC2, ANAPC4, ANAPC5, ANAPC7, ANG,
ANGEL1, ANGEL2, ANKMY1, ANKRD10, ANKRD13A, ANKRD13C, ANKRD13C-DT, ANKRD17, ANKRD24, ANKRD27, ANKRD29, ANKRD36, ANKRD36B, ANKRD46, ANKRD50, ANKRD62, ANKRD9, ANKS6, ANKZF1, ANO8, ANTXR1, ANXA11, ANXA2, AOC2, AP1G2,
AP1S1, AP2M1, AP2S1, AP3D1, AP3M1, AP4B1, AP4E1, AP5M1, AP5S1, APAF1, APBA1, API5, APLP2, APOL2, AQR, ARAP1, ARF4, ARF5, ARFGAP1, ARFGAP2, ARFGAP3, ARHGAP11A, ARHGAP11B, ARHGAP18, ARHGAP27,
ARHGAP4, ARHGAP40, ARHGDIA, ARHGEF17, ARHGEF2, ARHGEF26, ARHGEF3, ARHGEF37, ARHGEF7, ARID1B, ARID2, ARL1, ARL13B, ARL14EP, ARL14EPL, ARL4A, ARL6IP1, ARL6IP5, ARMC1, ARMC12, ARMC6, ARMC7, ARMCX5, ARMH3, ARNT,
ARPC3, ARRDC2, ARRDC3, ARRDC4, ARSK, ARTN, ARV1, ASAH2B, ASB1, ASB6, ASB7, ASCC1, ASDURF, ASF1B, ASGR1, ASH2L, ASIC1, ASNSD1, ASPH, ASXL2, ATAD2, ATAD3A, ATAT1, ATF6, ATF6B,
ATF7-NPFF, ATF7IP2, ATG101, ATG13, ATG16L1, ATG2A, ATG9A, ATIC, ATL1, ATN1, ATOH8, ATOSB, ATP10D, ATP13A1, ATP1B3, ATP2B1, ATP2B4, ATP5F1C, ATP5MC1, ATP5MC2, ATP5ME, ATP5MG, ATP5MJ, ATP5PD, ATP6AP1L,
ATP6V0A1, ATP6V0B, ATP6V0D1, ATP6V1D, ATP6V1G1, ATP6V1G2, ATP6V1G2-DDX39B, ATP7A, ATP8B1, ATP8B3, ATP8B4, ATPAF2, ATRIP, ATXN2L, ATXN7L3B, AURKA, AURKAIP1, AUTS2, AVPI1, B3GAT3, B4GALNT1, B4GALT7, B9D1, BABAM2, BACH2,
BAG6, BANK1, BASP1, BATF2, BAZ2A, BBLN, BCAM, BCAR3, BCKDHA, BCL11B, BCL2L1, BCO2, BDH2, BECN1, BHLHE40, BIRC3, BIRC5, BIVM, BLCAP, BLOC1S1, BLOC1S3, BLOC1S4, BLZF1, BMF, BMS1,
BNIP1, BNIP3L, BOD1, BPHL, BPNT1, BRD2, BRF2, BRINP3, BRMS1, BROX, BRWD1, BSCL2, BTBD3, BTC, BTN3A2, BTRC, BUB1B, BUB3, BUD13, BUD31, BYSL, C10orf90, C11orf24, C11orf52, C11orf65,
C15orf61, C18orf32, C18orf54, C19orf12, C19orf25, C19orf38, C19orf44, C19orf48P, C1orf105, C1orf210, C1QBP, C1QTNF1, C1QTNF2, C1QTNF6, C1R, C1RL, C22orf46P, C2CD5, C2orf81, C3orf36, C4orf36, C5AR1, C5orf24, C5orf47, C6orf52,
C7orf25, C8orf44, C9orf40, C9orf43, C9orf72, CA11, CAB39L, CABIN1, CABP1, CACNA1A, CACNA2D4, CACTIN, CACYBP, CALB2, CALCOCO1, CALM1, CALM2, CALM3, CALR, CALR3, CANT1, CANX, CAPN1, CAPRIN1, CARD8,
CARF, CARINH, CARMIL1, CARS2, CASKIN2, CASP7, CASP8, CATSPERG, CBFA2T2, CBFA2T3, CBLL1, CBLN3, CBR4, CBX5, CBX6, CC2D2A, CCAR1, CCAR2, CCDC107, CCDC124, CCDC159, CCDC163, CCDC174, CCDC175, CCDC186,
CCDC192, CCDC194, CCDC32, CCDC39, CCDC51, CCDC59, CCDC6, CCDC78, CCDC83, CCDC85A, CCDC86, CCDC88A, CCDC88B, CCDC90B, CCM2, CCNB3, CCNC, CCND1, CCNE2, CCNG2, CCNI, CCNJL, CCNL2, CCNP, CCT4,
CCT6A, CCT8, CD164, CD274, CD300A, CD8A, CDAN1, CDC25A, CDC25C, CDC26, CDC37, CDC40, CDC42, CDC42EP4, CDC6, CDC73, CDCA2, CDCA3, CDH1, CDH15, CDH24, CDIPT, CDK11A, CDK12, CDK13,
CDK16, CDK19, CDK20, CDK4, CDK5, CDK5RAP2, CDK5RAP3, CDK7, CDK8, CDKL3, CDKL4, CDKL5, CDKN1A, CDKN1C, CDKN2B, CDKN2C, CDKN2D, CDS2, CEACAM7, CEBPD, CELSR2, CENATAC, CENPE, CENPL, CENPP,
CENPQ, CENPT, CENPX, CEP120, CEP128, CEP135, CEP170B, CEP290, CEP350, CEP76, CEPT1, CFAP20, CFAP206, CFAP210, CFAP276, CFAP298, CFAP298-TCP10L, CFAP52, CFAP74, CFAP99, CFL1, CFLAR, CGRRF1, CHAMP1, CHCHD10,
CHD1, CHD1L, CHD2, CHD8, CHD9, CHEK1, CHIT1, CHMP1B, CHMP4B, CHP1, CHRNA7, CHST12, CIAO3, CIC, CILK1, CIMIP5, CIPC, CIRBP, CITED2, CKAP2L, CLASP1, CLASRP, CLBA1, CLCN2, CLDN7,
CLEC16A, CLIC1, CLIC4, CLK3, CLK4, CLPB, CLPP, CLSTN1, CLU, CLUL1, CMTM3, CNBP, CNIH2, CNIH4, CNNM2, CNOT12, CNOT8, CNP, CNTN2, CNTNAP2, COA1, COASY, COG3, COG4, COIL,
COL12A1, COL1A1, COL7A1, COLGALT1, COMMD1, COMMD2, COMMD3, COMMD3-BMI1, COMTD1, COPA, COPE, COPS2, COPS4, COPS7A, COPS7B, COPZ1, COQ10A, COQ4, COQ6, COQ8B, CORO6, COX10, COX14, COX15, COX16,
COX19, COX20, COX7A2, COX7A2L, COXFA4, COXFA4L3, CPAMD8, CPE, CPEB2, CPEB4, CPNE2, CPNE8, CPOX, CPPED1, CPSF4, CRABP2, CRAMP1, CREB3, CREB3L2, CREBBP, CREBL2, CREM, CRHR1, CRIPAK, CRKL,
CRTC2, CRY1, CRYBG1, CRYGS, CRYL1, CSGALNACT2, CSHL1, CSNK1A1, CSNK1D, CSNK1G3, CSRNP2, CST6, CST9, CSTF1, CSTF2T, CTDP1, CTSB, CTSC, CTU2, CUEDC1, CUEDC2, CUL2, CUL3, CUL4A, CUL5,
CUTC, CXCL16, CXXC1, CYB561, CYB561D2, CYB5A, CYB5D2, CYC1, CYP4V2, CYP51A1, CYREN, CYSRT1, CYTH2, DAAM1, DAB1, DAB2, DACT3, DALRD3, DAPK3, DARS2, DAZAP1, DBF4, DCAF1, DCAF13, DCAF17,
DCBLD2, DCLK3, DCLRE1B, DCP1A, DCP1B, DCPH1, DCTN1, DCTN5, DCUN1D4, DCUN1D5, DCXR, DDA1, DDAH2, DDIT3, DDX18, DDX19A, DDX21, DDX23, DDX31, DDX39B, DDX41, DDX49, DDX55, DDX60L, DEAF1,
DECR1, DEDD, DEF6, DEFB121, DENND4A, DENR, DERL2, DGCR8, DGKA, DHDDS, DHFR2, DHPS, DHRS13, DHRS3, DHRS4L2, DHX15, DHX16, DHX29, DHX34, DHX38, DHX8, DIAPH1, DIP2A, DIP2B, DIS3,
DIXDC1, DKKL1, DLEU1, DLG3, DLGAP4, DMAC2L, DMAP1, DMKN, DMXL2, DNAAF10, DNAAF11, DNAAF19, DNAAF3, DNAAF9, DNAH2, DNAH7, DNAI1, DNAJB1, DNAJB11, DNAJB12, DNAJB2, DNAJB4, DNAJC19, DNAJC2, DNAJC25,
DNAJC25-GNG10, DNAJC28, DNAJC7, DNAJC8, DNASE2, DNER, DNHD1, DNM2, DNTTIP2, DOC2A, DOP1A, DPCD, DPH1, DPH6, DPP8, DPYSL2, DPYSL3, DRAM2, DRC12, DRC9, DRG2, DSCAML1, DTWD1, DTWD2, DTX4,
DUSP10, DUSP13B, DUSP2, DUSP23, DUSP7, DXO, DYNC2H1, DYNC2I1, DYNC2I2, DYNC2LI1, DYRK2, DZANK1, E2F6, E4F1, EARS2, EBAG9, ECD, ECE1, ECI1, EEF1A1, EEF1D, EEF2, EFHD1, EFNA3, EFNA4,
EFTUD2, EGLN2, EGLN3, EHD1, EHD2, EID2, EID2B, EIF1, EIF2B3, EIF2B4, EIF2S1, EIF2S3, EIF3A, EIF3E, EIF3F, EIF3H, EIF3K, EIF4A2, EIF4A3, EIF4B, EIF4E, EIF4ENIF1, EIF4H, EIF5A2, ELAC2,
ELAPOR1, ELF1, ELF3, ELL, ELL3, ELMO3, ELOC, ELOF1, ELOVL5, ELP2, EMC1, EMC10, EMC4, EMC9, EML2, ENGASE, ENKUR, ENPP3, ENTREP2, ENY2, EPB41L4B, EPC1, EPC2, EPG5, EPHB1,
EPHB3, EPHB6, EPHX1, EPM2AIP1, EPRS1, EPS8, ERBB3, ERCC1, ERCC5, ERG28, ERI2, ERMN, ERRFI1, ERVMER34-1, ESPL1, ESR2, ESRP1, ESRP2, ESRRA, ESYT1, ETFBKMT, EVI5L, EXD1, EXD2, EXOC2,
EXOC4, EXOC5, EXOC6, EXOC6B, EXOSC2, EXOSC3, EXOSC5, EXOSC6, EXPH5, EZR, F12, F5, FA2H, FAAP20, FAAP24, FADS1, FAF1, FAHD1, FAM111A, FAM117A, FAM117B, FAM149B1, FAM168B, FAM187A, FAM193A,
FAM219A, FAM220A, FAM227B, FAM228B, FAM53C, FAM81A, FAM89B, FAN1, FANCA, FANCC, FANCD2, FANCI, FAR1, FARP1, FARS2, FASN, FASTKD5, FBXL17, FBXL19, FBXO21, FBXO31, FBXO34, FBXO36, FBXO38, FBXW11,
FBXW7, FCGRT, FCHSD2, FCSK, FECH, FEM1A, FERMT1, FERRY3, FGD6, FGF18, FGF19, FGF7, FGF8, FGF9, FGGY, FHAD1, FHIP1A, FHIP1B, FIBCD1, FIRRM, FITM2, FIZ1, FKBP1A, FKBPL, FKRP,
FLII, FLOT1, FLT3LG, FLVCR2, FLYWCH1, FMC1, FMNL1, FMNL3, FMO4, FN1, FNDC3B, FNDC5, FOS, FOSL2, FOXA1, FOXD1, FOXJ3, FOXK2, FOXN2, FOXP2, FOXQ1, FRMD6, FTCD, FTO, FTSJ3,
FUBP1, FUZ, FXYD6, FZD3, FZR1, G3BP1, G6PD, GAB1, GABARAP, GABARAPL2, GAD1, GADD45G, GALE, GALK1, GALK2, GALM, GALNT12, GALT, GAN, GAPDH, GARIN5A, GARNL3, GAS7, GASK1B, GATA2,
GATAD1, GATB, GATC, GBA1, GCAT, GCDH, GCFC2, GCLM, GDF15, GDF9, GFI1B, GFM1, GFM2, GFUS, GGA1, GGA3, GGCX, GH1, GHRHR, GID4, GIN1, GINS3, GINS4, GIPC1, GIPC2,
GLI1, GLIPR1L1, GLMN, GLMP, GLRX5, GLS, GLT8D1, GLT8D2, GLUL, GMEB2, GMIP, GMPPA, GNAI3, GNAL, GNAS, GNAT1, GNB1, GNE, GNL2, GNL3, GOLGA3, GOLGA5, GOLGB1, GOLPH3L, GON4L,
GON7, GORAB, GORASP1, GORASP2, GOSR2, GOT1, GPAM, GPAT3, GPD1L, GPHN, GPI, GPNMB, GPR107, GPR137, GPR156, GPR162, GPR3, GPR39, GPRC5A, GPRC5B, GPRC5C, GPX8, GRHL2, GRHL3, GRIK4,
GRIN2A, GRIN2B, GRK6, GSAP, GSE1, GSK3A, GSKIP, GSN, GSPT1, GSTCD, GSTO2, GTF2H4, GTF2I, GTF3C3, GTF3C5, GTPBP3, GTPBP8, GVQW3, GYS1, H1-4, H2AC11, H2AC12, H2AC20, H2AC21, H2AC25,
H2AC4, H2AC6, H2AC7, H2AX, H2AZ2, H2BC11, H2BC12, H2BC13, H2BC15, H2BC17, H2BC18, H2BC21, H2BC26, H2BC4, H2BC5, H3C1, H4C1, HACD1, HACE1, HADHA, HADHB, HAGH, HAGHL, HARBI1, HARS1,
HARS2, HAX1, HBP1, HCFC2, HDAC10, HDAC2, HDGF, HEATR5A, HEBP2, HELB, HEMK1, HERC3, HERC5, HERC6, HES2, HHAT, HIBCH, HID1, HIF1A, HIF1AN, HIGD1A, HINT3, HIP1R, HK1, HLA-DMA,
HLCS, HM13, HMG20A, HMGA1, HMGB1, HMGXB3, HMGXB4, HMOX1, HNRNPA3, HNRNPD, HNRNPF, HNRNPH1, HNRNPH3, HNRNPK, HNRNPLL, HNRNPU, HNRNPUL1, HOMER1, HOMEZ, HOOK2, HOXA13, HOXC10, HOXC5, HPS6, HRH1,
HROB, HS2ST1, HS3ST1, HSD17B14, HSF2BP, HSP90AB1, HSPA1A, HSPA1B, HSPA2, HSPA6, HSPA9, HSPBP1, HTATSF1, HTD2, HTR5A, HUWE1, HYKK, ICAM3, ICE1, ICE2, IDH1, IDH3B, IDH3G, IER3, IER3IP1,
IFI30, IFRD2, IFT122, IFT140, IFT27, IFT38, IFT46, IFT74, IGDCC4, IGF2BP3, IGFBP3, IGFL2, IGFL4, IGFLR1, IGLV1-47, IGLV1-51, IGLV2-33, IGLV3-19, IGSF9, IKBIP, IKBKB, IKZF2, IKZF4, IL17RA, IL17RD,
IL34, IL6, ILF3, IMPG1, INCA1, INCENP, ING1, INKA1, INO80, INO80B, INO80B-WBP1, INO80C, INPP5B, INSL6, INSR, INTS10, INTS12, INTS14, INTS4, INTS5, INTS7, IPO13, IPO4, IPO8, IPPK,
IQCH, IQGAP1, IQUB, IREB2, IRF2BP1, IRF6, IRF9, IRGQ, ISG20, ISG20L2, ISLR2, IST1, ISY1, ITFG1, ITFG2, ITGA3, ITGA5, ITGA7, ITGB1BP1, ITGB5, ITIH4, ITLN2, ITPKC, ITPR1, ITPRID2,
JADE2, JOSD1, JOSD2, JSRP1, JUP, KAT14, KAT5, KATNBL1, KBTBD6, KBTBD7, KCNAB2, KCNH1, KCNIP2, KCP, KCTD11, KCTD2, KCTD5, KCTD7, KCTD9, KDM1A, KDM3A, KDM4C, KDM6B, KDM7A, KDM8,
KDSR, KHDC4, KHNYN, KIAA0825, KIAA1191, KIAA1586, KIAA1671, KICS2, KIF18A, KIF1C, KIF22, KIF26A, KIFC2, KIFC3, KIN, KIRREL3, KLC2, KLC4, KLF13, KLHDC10, KLHDC3, KLHDC4, KLHDC9, KLHL20, KLHL23,
KLHL28, KLHL32, KLRC2, KMT2D, KMT5A, KPNA2, KPNA6, KPNB1, KRT15, KRT7, KRT8, KRTDAP, KSR1, KYAT1, L3MBTL1, LAMA3, LAMTOR2, LANCL2, LARP1, LARP4B, LASP1, LBX2, LCMT1, LCORL, LDHA,
LEMD3, LGI4, LIMCH1, LIMD1, LIMK2, LINGO1, LINS1, LIPT2, LLGL2, LMAN2L, LMLN, LMNA, LNPEP, LOC102723971, LOC441493, LONP2, LOXHD1, LPIN3, LRFN4, LRIG2, LRP10, LRR1, LRRC23, LRRC40, LRRC41,
LRRC45, LRRC49, LRRC58, LRRC8A, LRRC8C, LSG1, LSM11, LSM14B, LSM5, LTAP1, LTBP1, LTBP3, LTBP4, LTK, LTN1, LUC7L2, LY6G5C, LYPD5, LYPLAL1, LYRM2, LYRM4, LYSMD1, LZIC, LZTS2, MACC1,
MACROD1, MAD2L1BP, MADD, MAFA, MAFB, MAFF, MAFG, MAFK, MAGI1, MAGOH, MAK16, MALL, MAML1, MAML3, MAP1LC3B, MAP2K4, MAP3K11, MAP3K12, MAP3K3, MAP3K6, MAP3K9, MAP4K1, MAP4K3, MAP4K5, MAPK10,
MAPK14, MAPKAPK5, MAPT, MARS1, MASP2, MAST1, MAT2B, MATCAP1, MATN1, MAZ, MBD1, MBD5, MBD6, MBTPS1, MCCC2, MCL1, MCM10, MCM8, MCM9, MCMBP, MCOLN1, MCRIP1, MDC1, MDH1, MDH2,
MDM2, MEA1, MED1, MED13, MED20, MED23, MED24, MED29, MED4, MEF2C, MEGF6, MEIS2, MELK, MEMO1, MERTK, METAP2, METTL15, METTL16, METTL18, METTL21A, METTL25, METTL2B, METTL3, METTL8, METTL9,
MEX3B, MFGE8, MFN2, MFSD12, MFSD8, MGAT4B, MGLL, MGRN1, MIA3, MIB2, MICB, MID2, MIDN, MIER1, MIIP, MIMS1, MINDY2, MINK1, MIS12, MIS18A, MIS18BP1, MKRN3, MLEC, MLF2, MLH1,
MLH3, MLST8, MLXIPL, MMACHC, MMP11, MMP15, MMRN1, MMS19, MMS22L, MMUT, MNAT1, MNT, MOB4, MOK, MORC2, MOV10L1, MPG, MPV17L2, MRFAP1, MRFAP1L1, MRO, MRPL11, MRPL16, MRPL17, MRPL24,
MRPL32, MRPL34, MRPL38, MRPL39, MRPL44, MRPL45, MRPL52, MRPL57, MRPS10, MRPS11, MRPS15, MRPS23, MRPS27, MRPS33, MRPS7, MRTO4, MSH5, MSL1, MST1R, MTA2, MTCH2, MTERF4, MTF2, MTFR1, MTFR2,
MTHFS, MTIF2, MTREX, MTTP, MUC1, MUCL1, MUS81, MVB12A, MVD, MVP, MXD1, MXD4, MXI1, MYCL, MYCN, MYG1, MYH10, MYH9, MYL5, MYO1E, MYORG, MZT2A, N4BP2L2, NADK2, NAE1,
NAGK, NAGPA, NANS, NAP1L4, NAPA, NAPRT, NATD1, NAV1, NAXD, NBEAL1, NBN, NBPF15, NCAPG2, NCBP2L, NCEH1, NCKIPSD, NCLN, NCOA5, NCOR2, NCSTN, NDC1, NDRG1, NDST1, NDST3, NDUFA10,
NDUFA5, NDUFA6, NDUFAF3, NDUFAF6, NDUFAF8, NDUFB10, NDUFB9, NDUFS2, NDUFS7, NDUFV2, NEDD4L, NEIL1, NEK5, NELFE, NEMF, NES, NEURL4, NF2, NFASC, NFATC4, NFE2L1, NFE2L2, NFIA, NFKB1, NFKB2,
NFKBIL1, NFXL1, NHLRC3, NHP2, NIBAN1, NIBAN2, NIN, NIPSNAP1, NKAIN4, NKAPD1, NKX1-2, NLN, NLRP12, NLRX1, NME1, NME2, NME3, NME6, NME7, NMNAT1, NNMT, NOL11, NOL12, NOL6, NOL7,
NOL8, NOP10, NOP56, NOX5, NPDC1, NPLOC4, NPR1, NPRL2, NPTN, NPY1R, NR2C1, NR2C2AP, NR2F1, NR3C2, NR4A3, NRBF2, NRDC, NSA2, NSG2, NSL1, NSUN3, NT5C, NTMT1, NTRK1, NTSR1,
NUB1, NUDCD1, NUDT15, NUDT3, NUDT9, NUF2, NUFIP2, NUMA1, NUP160, NUP205, NUP214, NUP85, NUS1, NUTF2, NUTM1, NVL, NXN, NXPE3, OAZ1, ODAD3, ODF2, ODR4, OGDH, OGFOD2, OGT,
OLFM1, OLFML3, OMA1, ORC4, ORMDL1, ORMDL2, ORMDL3, OSBP, OSBP2, OSER1, OSGIN1, OSR2, OTUD6B, OXCT1, P4HB, PAAT, PAF1, PAFAH2, PAIP2, PAIP2B, PAK1IP1, PAK6, PALB2, PALM, PALS1,
PANK1, PANK3, PANK4, PAPSS1, PAQR4, PARD6B, PARL, PARM1, PARN, PARP3, PATZ1, PAXBP1, PBRM1, PBX1, PBX4, PCARE, PCBD2, PCBP1, PCBP2, PCBP4, PCCA, PCDH1, PCDHB10, PCDHGB2, PCID2,
PCLAF, PCM1, PCNA, PCNP, PCNX3, PCNX4, PCSK5, PCTP, PDAP1, PDCD6, PDCL, PDE12, PDE4C, PDGFRA, PDIA6, PDP1, PDP2, PDS5B, PDXK, PDZD7, PDZD8, PDZD9, PEAK1, PEBP1, PEDS1,
PEDS1-UBE2V1, PEMT, PER1, PES1, PET100, PET117, PEX10, PEX13, PEX16, PEX3, PEX39, PFKFB3, PFKM, PGCKA1, PGD, PGK1, PGM2L1, PGP, PGPEP1, PGRMC2, PHB1, PHF13, PHKG2, PHLDB1, PHLPP1,
PHOSPHO1, PHOSPHO2, PHTF2, PHYH, PI4KB, PIBF1, PIGA, PIGB, PIGBOS1, PIGL, PIH1D1, PIH1D2, PIK3C3, PIK3R2, PIKFYVE, PIM1, PIN4, PIP4K2B, PIP5KL1, PITPNM1, PKMYT1, PKN3, PKNOX1, PLA2G12A, PLA2G15,
PLA2G4D, PLAC9, PLBD2, PLCB1, PLCB4, PLCD3, PLCG2, PLD1, PLD6, PLEC, PLEKHF2, PLEKHG1, PLEKHG2, PLEKHJ1, PLEKHM3, PLK2, PLK3, PLOD3, PLSCR2, PLXDC1, PLXNB2, PLXNB3, PMEL, PMFBP1, PMM1,
PMM2, PMPCB, PMS1, PNKD, PNN, PNO1, PNPLA8, PNRC1, PNRC2, POC1A, POC1B, POC1B-GALNT4, POFUT4, POGLUT2, POLA2, POLD1, POLD3, POLD4, POLDIP3, POLE3, POLG, POLG2, POLH, POLQ, POLR1C,
POLR1F, POLR1G, POLR2C, POLR2E, POLR2M, POLR3A, POLR3C, POLR3F, POM121, POMGNT1, POMT1, POP4, POT1, POU2F3, POU6F2, PPA2, PPAN, PPARD, PPFIA3, PPIB, PPIL2, PPIL4, PPIL6, PPIP5K2, PPL,
PPM1B, PPM1F, PPM1J, PPM1L, PPP1R11, PPP1R12B, PPP1R13L, PPP1R14B, PPP1R35, PPP1R37, PPP1R3E, PPP2R3B, PPP2R5A, PPP2R5B, PPP2R5E, PPP3CA, PPP3CC, PPP3R1, PPP5D1P, PPP6C, PPP6R2, PPRC1, PPT1, PPT2, PRAF2,
PRDM16, PRDX1, PRDX5, PREX1, PRIM2, PRKAB2, PRKAR2A, PRKCD, PRKCE, PRKCSH, PRLR, PRMT3, PRND, PROSER1, PROSER2, PRP4K, PRPF18, PRPF19, PRPF4, PRPSAP1, PRR11, PRR14, PRR14L, PRR7, PRRC2A,
PRRT1, PRRT2, PRSS16, PRSS22, PRSS48, PSAP, PSKH2, PSMA1, PSMA2, PSMB10, PSMB7, PSMC1, PSMC2, PSMC3IP, PSMC4, PSMC5, PSMD1, PSMD11, PSMD12, PSMD14, PSMD3, PSMD4, PSMD9, PSME3, PSMF1,
PSMG1, PSMG2, PSPH, PSRC1, PSTK, PTBP1, PTCD1, PTEN, PTGES2, PTGR1, PTH1R, PTK6, PTK7, PTMA, PTP4A2, PTPA, PTPN1, PTPN13, PTPN14, PTPRA, PTPRF, PTPRG, PTPRH, PUF60, PUM3,
PURA, PUS10, PXN, PYROXD2, PYURF, QRICH1, RAB10, RAB11A, RAB11FIP1, RAB11FIP5, RAB13, RAB25, RAB26, RAB27A, RAB2B, RAB30, RAB37, RAB3D, RAB3IL1, RAB4B, RAB5B, RAB5C, RAB5IF, RAB6A, RABAC1,
RABGAP1L, RABGEF1, RABGGTB, RABL2A, RAC3, RACGAP1, RAD23A, RAD51AP1, RAD52, RAD54L, RAD9A, RAD9B, RAF1, RALB, RALGAPB, RALGDS, RALGPS1, RAMP1, RANBP1, RANBP9, RANGAP1, RAP2B, RAPGEF3, RARG, RASA1,
RASAL2, RASGRF1, RASGRP3, RASSF5, RBAK, RBAK-RBAKDN, RBBP4, RBBP5, RBBP8, RBBP8NL, RBKS, RBL1, RBM14, RBM17, RBM23, RBM25, RBM28, RBM3, RBM33, RBM39, RBM45, RBM4B, RBM8A, RBPMS, RBSN,
RCAN1, RCC1, RCCD1, RDH10, RDH5, RELL1, RELT, REPS1, RERE, RESF1, REST, RETREG1, REV1, REV3L, REX1BD, REXO1, REXO2, REXO4, REXO5, RFC2, RFESD, RFX2, RGL2, RGPD8, RGS3,
RGS5, RGS6, RHBDF1, RHEB, RHOA, RHOBTB3, RHOC, RHOF, RIF1, RILP, RIMOC1, RIOK3, RMC1, RMI1, RMND1, RMND5A, RNASE4, RND2, RND3, RNF11, RNF115, RNF121, RNF13, RNF130, RNF14,
RNF145, RNF146, RNF149, RNF166, RNF187, RNF220, RNF223, RNF34, RNFT1, RNH1, ROBO3, RPA2, RPA3, RPF2, RPGRIP1L, RPL10A, RPL11, RPL17, RPL17-C18orf32, RPL18A, RPL21, RPL26, RPL26L1, RPL27, RPL27A,
RPL28, RPL35, RPL35A, RPL38, RPL7, RPLP0, RPP14, RPP25L, RPP38, RPRD1A, RPS11, RPS12, RPS14, RPS15A, RPS17, RPS19BP1, RPS20, RPS21, RPS23, RPS25, RPS26, RPS27, RPS29, RPS3, RPS7,
RPTOR, RRAGA, RRAGD, RRAS, RRBP1, RRP1B, RRP9, RRS1, RSBN1L, RSF1, RSPH3, RSPO2, RSRC1, RTBDN, RTEL1, RTEL1-TNFRSF6B, RTF2, RTL9, RUFY1, RUFY4, RWDD1, RXRB, RXYLT1, RYK, S100A10,
S100A11, S100A16, S100A2, S100PBP, SACM1L, SAE1, SAFB, SAFB2, SAMD4A, SAMD4B, SAMTOR, SAP30, SARDH, SARNP, SART3, SATB2, SAXO1, SAXO5, SAYSD1, SBDS, SCAF11, SCAI, SCAMP4, SCAMP5, SCN4B,
SCNM1, SCP2, SCRIB, SCRN2, SDAD1, SDHAF3, SDHB, SDHD, SDK2, SDSL, SEC11C, SEC14L5, SEC22B, SEC22C, SEC31B, SEC61B, SECISBP2, SECISBP2L, SEL1L3, SELENOF, SELENOH, SELENOI, SELENOM, SELL, SEMA3B,
SEMA6A, SENP1, SENP2, SENP3, SERINC2, SERPINA7, SERPINB8, SERTAD3, SESN2, SETD4, SETD5, SETD7, SETDB2, SETX, SEZ6L, SF3A2, SF3A3, SF3B1, SF3B3, SF3B4, SF3B5, SF3B6, SFI1, SFN, SFPQ,
SFR1, SFXN1, SGK1, SGO2, SGPL1, SGSM1, SGTA, SH2B1, SH2D3A, SH2D6, SH3GL1, SH3RF2, SH3TC1, SHB, SHLD3, SHOC1, SHPRH, SIAE, SIK2, SINHCAF, SIPA1L3, SIRT6, SIX2, SIX5, SKA2,
SKA3, SKIC2, SKIC3, SLBP, SLC12A9, SLC16A3, SLC19A2, SLC24A1, SLC25A10, SLC25A19, SLC25A32, SLC25A39, SLC25A40, SLC25A42, SLC25A44, SLC25A45, SLC25A51, SLC25A53, SLC26A6, SLC27A1, SLC2A4, SLC30A5, SLC31A2, SLC33A1, SLC35A3,
SLC35B1, SLC35E2B, SLC35E4, SLC35G1, SLC36A1, SLC38A10, SLC39A11, SLC39A3, SLC39A6, SLC39A7, SLC39A8, SLC3A2, SLC41A2, SLC44A2, SLC46A3, SLC4A2, SLC52A3, SLC60A1, SLC67A1, SLC6A6, SLC7A11, SLC7A7, SLC8B1, SLC9A1, SLC9A6,
SLC9B1, SLCO3A1, SLF1, SLFN12, SLK, SLMAP, SLTM, SMAD2, SMAD5, SMAD6, SMARCA2, SMARCAD1, SMARCD1, SMARCD2, SMARCD3, SMC2, SMC3, SMC4, SMG6, SMIM12, SMIM13, SMIM8, SMO, SMPD2, SMTNL2,
SMYD3, SNAPC2, SNAPC4, SND1, SNRNP35, SNRPA, SNRPA1, SNRPB2, SNRPE, SNRPF, SNU13, SNUPN, SNX10, SNX12, SNX15, SNX17, SNX18, SNX19, SNX24, SOAT1, SOCS1, SOCS2, SOCS3, SOCS7, SOD1,
SOD2, SORBS3, SORD, SOS1, SP140L, SPA17, SPACA6, SPAG1, SPAG7, SPAG9, SPAST, SPATA1, SPATA20, SPATS2, SPCS1, SPECC1, SPECC1L, SPEF1, SPEF2, SPG11, SPINT2, SPIRE2, SPOCD1, SPOP, SPRED2,
SPRY4, SPTLC2, SREBF2, SREK1, SRFBP1, SRP9, SRRM5, SRRT, SRSF11, SRSF4, SSBP1, SSNA1, SSR3, SSR4, SSX2IP, ST13, ST20, STAG1, STAG2, STAM, STAM2, STARD4, STARD6, STARD7, STAT1,
STAT2, STAT3, STAT6, STEAP1, STK17A, STK32B, STMN3, STPG1, STRAP, STRBP, STRN4, STT3A, STT3B, STUM, STX16, STX16-NPEPL1, STX18, STX1A, STX6, STX7, STX8, STXBP1, STYK1, STYXL1, SUCLG1,
SUDS3, SUFU, SULF2, SUMO2, SUOX, SUPT5H, SV2B, SWT1, SYCE1L, SYMPK, SYN3, SYS1, SYS1-DBNDD2, SYT7, SYVN1, TACO1, TADA1, TAF11, TAF12, TAF13, TAF1C, TAF3, TAF4, TAFA2, TALDO1,
TAOK1, TAOK3, TAP2, TARBP1, TARBP2, TARDBP, TATDN1, TATDN3, TBC1D2, TBC1D22A, TBC1D2B, TBC1D4, TBC1D7, TBCCD1, TBCE, TBCK, TBL1X, TBL2, TCEA1, TCEA2, TCEANC2, TCF3, TCTA, TCTN3, TDG,
TECPR2, TECR, TEDC1, TENT5A, TEPSIN, TESC, TESK2, TEX2, TEX48, TFAP2E, TFAP4, TFDP1, TFDP2, TGFBR2, THADA, THAP1, THAP10, THAP12, THAP8, THEM4, THOC1, THSD4, THTPA, THUMPD2, TIFA,
TIGD5, TIMM10, TIMM22, TIMM8B, TINAGL1, TIPARP, TIPRL, TK1, TK2, TKT, TLCD1, TLCD3B, TLDC2, TLE3, TLL2, TLN1, TLR1, TLR6, TM2D2, TM4SF18, TM7SF2, TM7SF3, TMA7, TMBIM4, TMBIM6,
TMC4, TMCC2, TMCO1, TMED1, TMED3, TMEM105, TMEM106B, TMEM108, TMEM11, TMEM117, TMEM135, TMEM145, TMEM161A, TMEM167A, TMEM167B, TMEM170A, TMEM179B, TMEM184A, TMEM186, TMEM205, TMEM245, TMEM248, TMEM250, TMEM254, TMEM259,
TMEM266, TMEM33, TMEM39B, TMEM41B, TMEM59, TMEM60, TMEM63C, TMEM64, TMEM70, TMEM82, TMF1, TMOD1, TMT1B, TMTC2, TMTC3, TNC, TNFRSF19, TNFRSF1A, TNFRSF21, TNFRSF8, TNIK, TNNT1, TNNT2, TNS2, TOB2,
TOGARAM1, TOM1, TOMM40L, TOMM5, TOMM6, TOR1AIP1, TOR2A, TOR4A, TOX4, TP53I11, TP53RK, TPD52L1, TPGS1, TPH2, TPI1, TPK1, TPM1, TPR, TPRA1, TPRG1, TPRKB, TRABD2A, TRAF7, TRAFD1, TRAM1,
TRAPPC13, TRAPPC14, TRAPPC2, TRAPPC2B, TRAPPC3, TRAPPC4, TRAPPC6A, TRAPPC6B, TRAPPC9, TRAV12-1, TRAV41, TRBV13, TREX1, TRGV9, TRIAP1, TRIB1, TRIB2, TRIB3, TRIM23, TRIM33, TRIM36, TRIM47, TRIM52, TRIOBP, TRIP12,
TRIP4, TRIQK, TRMT10A, TRMT112, TRMT1L, TRMT2A, TRMT6, TRPC4AP, TRPT1, TRUB2, TSC1, TSC22D1, TSC22D3, TSC22D4, TSEN15, TSEN54, TSFM, TSHR, TSLIG1, TSLIG3A, TSN, TSNAX, TSNAX-DISC1, TSPAN17, TSPAN7,
TSR2, TSSC4, TTC13, TTC21A, TTC23, TTC24, TTC27, TTC32, TTC34, TTC5, TTC8, TTI2, TTLL1, TTLL5, TTLL6, TUBB3, TUBGCP6, TUFM, TUSC2, TXNL4B, TYW1, U2SURP, UACA, UBA1, UBA52,
UBALD2, UBAP2L, UBASH3B, UBB, UBC, UBE2B, UBE2D3, UBE2F, UBE2F-SCLY, UBE2I, UBE2L6, UBE2Q1, UBE2V1, UBE3B, UBE3C, UBE3D, UBFD1, UBOX5, UBQLN4, UBR2, UBR7, UBTF, UBXN1, UBXN2A, UBXN2B,
UBXN4, UBXN8, UFM1, UGGT1, UHRF2, UIMC1, UMAD1, UNC45A, UPF1, UPF2, UQCC6, UQCRH, UQCRQ, UROD, USF2, USHBP1, USP19, USP2, USP21, USP44, USPL1, UTP23, UTP25, UTRN, UVSSA,
VAMP4, VAMP8, VAPA, VARS2, VASP, VCP, VCPIP1, VDAC2, VEGFA, VEPH1, VEZF1, VEZT, VGF, VHL, VILL, VIM, VIPAS39, VIPR1, VIRMA, VPS13C, VPS13D, VPS18, VPS26A, VPS26C, VPS28,
VPS29, VPS35L, VPS36, VPS41, VPS45, VPS51, VPS72, VPS9D1, VSIG1, VSIG10, VTA1, VTCN1, WASF1, WBP4, WDFY1, WDFY2, WDPCP, WDR1, WDR11, WDR13, WDR36, WDR37, WDR38, WDR43, WDR45B,
WDR6, WDR62, WDR74, WDR81, WDR83, WDR83OS, WDR87, WDR89, WDTC1, WHR1, WIPI1, WIZ, WNT10B, WNT2B, WRAP73, WRNIP1, WSB1, WSB2, WTAP, WWC1, XAB2, XPNPEP1, XPNPEP3, XPO5, XRCC4,
XXYLT1, YAP1, YARS1, YARS2, YIPF3, YJU2B, YLPM1, YPEL5, YTHDF2, YWHAE, ZBBX, ZBED5, ZBTB14, ZBTB35, ZBTB4, ZBTB40, ZBTB45, ZC3H10, ZC3H12A, ZC3H18, ZC3H4, ZC3HAV1, ZDHHC1, ZDHHC5, ZER1,
ZFAND1, ZFAND3, ZFHX2, ZFP1, ZFYVE1, ZFYVE28, ZKSCAN2, ZKSCAN5, ZMAT2, ZMAT3, ZMPSTE24, ZMYM5, ZMYND10, ZMYND15, ZMYND8, ZNF114, ZNF133, ZNF175, ZNF177, ZNF181, ZNF185, ZNF212, ZNF213, ZNF221, ZNF224,
ZNF226, ZNF227, ZNF25, ZNF274, ZNF280B, ZNF283, ZNF286A, ZNF3, ZNF302, ZNF318, ZNF324B, ZNF337, ZNF33B, ZNF341, ZNF35, ZNF354A, ZNF354B, ZNF37A, ZNF383, ZNF385A, ZNF394, ZNF395, ZNF44, ZNF443, ZNF444,
ZNF446, ZNF451, ZNF490, ZNF491, ZNF497, ZNF500, ZNF524, ZNF544, ZNF547, ZNF559, ZNF567, ZNF572, ZNF573, ZNF575, ZNF576, ZNF581, ZNF585B, ZNF593, ZNF594, ZNF598, ZNF600, ZNF609, ZNF616, ZNF627, ZNF628,
ZNF652, ZNF678, ZNF687, ZNF696, ZNF708, ZNF721, ZNF76, ZNF791, ZNF799, ZNF81, ZNF821, ZNF823, ZNF84, ZNF843, ZNHIT1, ZNHIT2, ZNHIT3, ZNRD2, ZPR1, ZRANB2, ZSCAN16, ZSCAN31, ZSWIM4, ZSWIM8, ZZEF1

Transcription factor: KDM3B (lysine demethylase 3B)
